LINC01987
Homo sapiens, Enrichr library lncHUB lncRNA Co-Expression

Set type: genes whose expression correlates most with the named gene across public RNA-seq samples
Resource: https://amp.pharm.mssm.edu/lnchub/

Genes (100):
- PLCG2 (phospholipase C gamma 2)
- TAMALIN (trafficking regulator and scaffold protein tamalin)
- CYTIP (cytohesin 1 interacting protein)
- DMRT2 (doublesex and mab-3 related transcription factor 2)
- SPIC (Spi-C transcription factor)
- LAMB4 (laminin subunit beta 4)
- PRDM4 (PR/SET domain 4)
- HEPACAM2 (HEPACAM family member 2)
- GPAT3 (glycerol-3-phosphate acyltransferase 3)
- DUSP15 (dual specificity phosphatase 15)
- IDH3A (isocitrate dehydrogenase (NAD(+)) 3 catalytic subunit alpha)
- OR1L8 (olfactory receptor family 1 subfamily L member 8)
- KIT (KIT proto-oncogene, receptor tyrosine kinase)
- OGDHL (oxoglutarate dehydrogenase L)
- KATNAL2 (katanin catalytic subunit A1 like 2)
- SVOPL (SVOP like)
- DHRS9 (dehydrogenase/reductase 9)
- DGLUCY (D-glutamate cyclase)
- KIF13B (kinesin family member 13B)
- TMEM213 (transmembrane protein 213)
- THSD7A (thrombospondin type 1 domain containing 7A)
- ATP6V0D2 (ATPase H+ transporting V0 subunit d2)
- CEP68 (centrosomal protein 68)
- SLC43A2 (solute carrier family 43 member 2)
- MUC20 (mucin 20, cell surface associated)
- CCL4 (C-C motif chemokine ligand 4)
- SCIN (scinderin)
- TAS2R60 (taste 2 receptor member 60)
- TFCP2L1 (transcription factor CP2 like 1)
- LRRC14B (leucine rich repeat containing 14B)
- SH3TC1 (SH3 domain and tetratricopeptide repeats 1)
- CLDN8 (claudin 8)
- ASCL4 (achaete-scute family bHLH transcription factor 4)
- STPG2 (sperm tail PG-rich repeat containing 2)
- TIMD4 (T cell immunoglobulin and mucin domain containing 4)
- KRTAP5-8 (keratin associated protein 5-8)
- SLC4A1 (solute carrier family 4 member 1 (Diego blood group))
- KIF21A (kinesin family member 21A)
- TAS2R42 (taste 2 receptor member 42)
- PPARGC1A (PPARG coactivator 1 alpha)
- TRIM50 (tripartite motif containing 50)
- GALNT17 (polypeptide N-acetylgalactosaminyltransferase 17)
- CLNK (cytokine dependent hematopoietic cell linker)
- TMEM38A (transmembrane protein 38A)
- STAP1 (signal transducing adaptor family member 1)
- INSYN1 (inhibitory synaptic factor 1)
- FOXI1 (forkhead box I1)
- NKX6-1 (NK6 homeobox 1)
- CLCNKA (chloride voltage-gated channel Ka)
- ATP6V0A4 (ATPase H+ transporting V0 subunit a4)
- KRTAP5-7 (keratin associated protein 5-7)
- CA12 (carbonic anhydrase 12)
- ATP6V1G3 (ATPase H+ transporting V1 subunit G3)
- FOXI2 (forkhead box I2)
- HAGHL (hydroxyacylglutathione hydrolase like)
- KLK15 (kallikrein related peptidase 15)
- LOC107983987 (small integral membrane protein 34B)
- SMIM34 (small integral membrane protein 34)
- PACRG (parkin coregulated)
- FGF9 (fibroblast growth factor 9)
- RNF152 (ring finger protein 152)
- AMPD3 (adenosine monophosphate deaminase 3)
- FCN2 (ficolin 2)
- SYT17 (synaptotagmin 17)
- MOB1B (MOB kinase activator 1B)
- CLCNKB (chloride voltage-gated channel Kb)
- ATP6AP2 (ATPase H+ transporting accessory protein 2)
- LRIT3 (leucine rich repeat, Ig-like and transmembrane domains 3)
- TBC1D24 (TBC1 domain family member 24)
- GPRC6A (G protein-coupled receptor class C group 6 member A)
- PVALB (parvalbumin)
- CR1L (complement C3b/C4b receptor 1 like)
- TMEM116 (transmembrane protein 116)
- ATP6V1B1 (ATPase H+ transporting V1 subunit B1)
- ATP6V1A (ATPase H+ transporting V1 subunit A)
- ERP27 (endoplasmic reticulum protein 27)
- TBC1D1 (TBC1 domain family member 1)
- ODAD3 (outer dynein arm docking complex subunit 3)
- SYT10 (synaptotagmin 10)
- PLCL2 (phospholipase C like 2)
- POU2AF3 (POU class 2 homeobox associating factor 3)
- PLA2G4F (phospholipase A2 group IVF)
- OXGR1 (oxoglutarate receptor 1)
- OXCT1 (3-oxoacid CoA-transferase 1)
- HSD11B2 (hydroxysteroid 11-beta dehydrogenase 2)
- TBC1D14 (TBC1 domain family member 14)
- RTP2 (receptor transporter protein 2)
- RHBG (Rh family B glycoprotein)
- BSND (barttin CLCNK type accessory subunit beta)
- NSUN7 (NOP2/Sun RNA methyltransferase family member 7)
- TANGO2 (transport and golgi organization 2 homolog)
- SMIM5 (small integral membrane protein 5)
- ARL6 (ARF like GTPase 6)
- CNTNAP5 (contactin associated protein family member 5)
- MYO1H (myosin IH)
- PRKAG2 (protein kinase AMP-activated non-catalytic subunit gamma 2)
- KLHL3 (kelch like family member 3)
- MYZAP (myocardial zonula adherens protein)
- TMEM61 (transmembrane protein 61)
- SLC4A9 (solute carrier family 4 member 9)
